TOP2 (DNA topoisomerase 2)
Saccharomyces cerevisiae, TFLink, small- and large-scale evidence

Targets (1):
RRT15
